# regulation of neurotransmitter secretion (GO:0046928)

Organism: Mus musculus
Source: miEAA, GO Annotations indirect mature

microRNAs (55):
mmu-miR-106a-5p mmu-miR-106b-5p mmu-miR-1192 mmu-miR-124-3p mmu-miR-124-5p mmu-miR-129-5p mmu-miR-136-5p mmu-miR-146a-5p mmu-miR-146b-5p mmu-miR-148a-3p mmu-miR-148b-3p mmu-miR-149-5p mmu-miR-152-3p mmu-miR-15a-5p mmu-miR-17-5p mmu-miR-181a-5p mmu-miR-1897-5p mmu-miR-1903 mmu-miR-204-5p mmu-miR-207 mmu-miR-20a-5p mmu-miR-20b-5p mmu-miR-21a-3p mmu-miR-223-3p mmu-miR-24-3p
mmu-miR-26a-5p mmu-miR-27b-3p mmu-miR-297a-5p mmu-miR-3102-3p mmu-miR-320-3p mmu-miR-324-3p mmu-miR-327 mmu-miR-340-5p mmu-miR-343 mmu-miR-3473c mmu-miR-34b-5p mmu-miR-362-5p mmu-miR-425-5p mmu-miR-466d-5p mmu-miR-466i-5p mmu-miR-466k mmu-miR-466l-5p mmu-miR-495-3p mmu-miR-5101 mmu-miR-541-5p mmu-miR-592-5p mmu-miR-669n mmu-miR-686 mmu-miR-758-3p mmu-miR-7a-1-3p
mmu-miR-7a-2-3p mmu-miR-7b-5p mmu-miR-878-3p mmu-miR-9-5p mmu-miR-93-5p
